HP_AGAMMAGLOBULINEMIA
Homo sapiens, MSigDB 2026.2.Hs, Human Phenotype Ontology

Agammaglobulinemia. A lasting absence of total IgG and total IgA and total IgM in the blood circulation, whereby at most trace quantities can be measured. [https://orcid.org/0000-0002-0736-9199]

Exact source: HP:0004432

Members (27):
- BLNK (B cell linker)
- BTK (Bruton tyrosine kinase)
- CARD11 (caspase recruitment domain family member 11)
- CD79A (CD79a molecule)
- CD79B (CD79b molecule)
- CDCA7 (cell division cycle associated 7)
- CIITA (class II major histocompatibility complex transactivator)
- DCLRE1C (DNA cross-link repair 1C)
- FNIP1 (folliculin interacting protein 1)
- HELLS (helicase, lymphoid specific)
- IGHM (immunoglobulin heavy constant mu)
- IGLL1 (immunoglobulin lambda like polypeptide 1)
- IKBKB (inhibitor of nuclear factor kappa B kinase subunit beta)
- IL2RG (interleukin 2 receptor subunit gamma)
- IRF4 (interferon regulatory factor 4)
- LRRC8A (leucine rich repeat containing 8 VRAC subunit A)
- PIK3CD (phosphatidylinositol-4,5-bisphosphate 3-kinase catalytic subunit delta)
- PIK3R1 (phosphoinositide-3-kinase regulatory subunit 1)
- RAG1 (recombination activating 1)
- RAG2 (recombination activating 2)
- RNU6ATAC (RNA, U6atac small nuclear)
- SEL1L (SEL1L adaptor subunit of SYVN1 ubiquitin ligase)
- SLC39A7 (solute carrier family 39 member 7)
- SPI1 (Spi-1 proto-oncogene)
- TCF3 (transcription factor 3)
- TIMM8A (translocase of inner mitochondrial membrane 8A)
- TTC7A (tetratricopeptide repeat domain 7A)
